# GO0006402 mrna catabolic process

Organism: Mus musculus
Source: miEAA, miRWalk GO mature

microRNAs (7):
mmu-let-7b-5p mmu-miR-15a-5p mmu-miR-1a-3p mmu-miR-29a-3p mmu-miR-301b-3p mmu-miR-30e-5p mmu-miR-425-5p
